Organism: Homo sapiens
Source: Probes & Drugs

Targets (4):
- CYP1A2 (cytochrome P450 family 1 subfamily A member 2): biochemical pActivity 4.8
- CYP3A4 (cytochrome P450 family 3 subfamily A member 4): biochemical pActivity 5.15
- ALDH1A1 (aldehyde dehydrogenase 1 family member A1): biochemical pActivity 7.05
- CYP2C19 (cytochrome P450 family 2 subfamily C member 19): biochemical pActivity 4.6

Compound: PD229358
